Organism: Homo sapiens
Source: DisGeNET, all sources
Class: Disease or Syndrome

Score 0.1 to 0.3 (6):
- DGUOK (deoxyguanosine kinase)
- TECTA (tectorin alpha)
- CLRN1 (clarin 1)
- GJB6 (gap junction protein beta 6)
- DKK1 (dickkopf Wnt signaling pathway inhibitor 1)
- CLRN1-AS1 (CLRN1 antisense RNA 1)

Score below 0.1, mostly text-mined (2):
TBL1Y TBL1X

Disease: Adult onset sensorineural hearing impairment
UMLS: C4021534
